# PMC3258128-supp Gkr715 nar-02838-a-2010-File008.pdf-17-BMPR1B BMPR1B

Organism: Homo sapiens
Source: Enrichr library Rummagene kinases
Set type: gene sets mined from supplementary tables of open-access papers
Resource: https://rummagene.com/

Genes (32):
ACKR3, CAPN1, CHD4, CNTRL, COL7A1, CPLANE1, DCN, DHODH, DLG1, DOT1L, ESCO1, FZD1, GTSE1, HAUS2, KDM6B, KLF13, LSM14B, MANEA, ME3, MECOM, MFNG, MKLN1, MKNK1, MMD, MT-CO3,
MYOF, NCAPD2, NOTCH1, RESF1, RIMKLB, RSRP1, YBEY

Study: PMC3258128
